positive regulation of calcidiol 1-monooxygenase activity
Homo sapiens, miEAA, miRPathDB GO Biological process mature

microRNAs (1):
- hsa-miR-24-3p
